GO0008633 activation of pro apoptotic gene products
Rattus norvegicus, miEAA, miRWalk GO mature

microRNAs (3):
rno-let-7a-5p, rno-miR-18a-5p, rno-miR-23b-3p
